WDR81 (Homo sapiens): relations recorded in curated interaction databases

WDR81 interacts with AGR2 (BioGRID) [PMID 30575818]; BECN1 (IntAct/BioGRID) [PMID 26783301, 28404643]; BLNK (BioGRID) [PMID 21822214]; CCNF (BioGRID) [PMID 36114006]; CCT2 (BioGRID) [PMID 33961781]; CDC42 (BioGRID) [PMID 31871319]; CEP135 (IntAct) [PMID 35709258]; CUL3 (IntAct/BioGRID) [PMID 21145461]; DCAF13 (BioGRID) [PMID 29499938]; EEF1AKMT3 (BioGRID) [PMID 33961781]; ENO1 (BioGRID) [PMID 22658674]; F12 (BioGRID) [PMID 33961781]; HSPB8 (IntAct/BioGRID) [PMID 32707033]; IFI35 (BioGRID) [PMID 33961781]; INF2 (BioGRID) [PMID 33961781]; LAMP2 (BioGRID) [PMID 34079125]; MAP1LC3C (BioGRID) [PMID 28404643]; MAPK15 (IntAct/BioGRID) [PMID 23602568]; MOV10 (BioGRID) [PMID 22658674]; NAPA (BioGRID) [PMID 33961781]; NPAS1 (BioGRID) [PMID 33961781]; NTRK1 (BioGRID) [PMID 25921289]; NUDC (IntAct) [PMID 25036637]; NXF1 (BioGRID) [PMID 22658674]; PLEKHG7 (BioGRID) [PMID 33961781].
WDR81 interacts with PPP1CA (IntAct/BioGRID) [PMID 19389623]; PPP4C (BioGRID) [PMID 19156129]; RAB7A (BioGRID) [PMID 34432599]; RAB8A (IntAct) [PMID 26824392, 29125462]; RIGI (BioGRID) [PMID 32513696]; SF3B3 (BioGRID) [PMID 33961781]; SHMT2 (BioGRID) [PMID 22658674]; SQSTM1 (BioGRID) [PMID 28404643]; TMEM237 (IntAct/BioGRID) [PMID 26638075]; UBC (BioGRID) [PMID 28404643]; UBXN6 (BioGRID) [PMID 33961781]; UTP4 (IntAct) [PMID 22916032]; VIRMA (BioGRID) [PMID 29507755]; WDR91 (IntAct/BioGRID) [PMID 26783301, 27126989, 28404643]; WFDC2 (IntAct/BioGRID) [PMID 28514442, 33961781]; XPO1 (BioGRID) [PMID 26673895].